Organism: Homo sapiens
Source: Human Protein Atlas

Genes (13):
RHO OPN1SW OPN1MW2 RGR RRH OPN3 OPN5 OPN4 OPN1LW OPN1MW CRY2 CRY1 OPN1MW3

Gene class: Photoreceptor protein
